abnormal corpora quadrigemina morphology
Mus musculus, Mouse Genome Informatics, Mammalian Phenotype annotations of single-gene genotypes

any structural anomaly of the inferior and superior colliculus

Identifier: MP:0000899
Synonyms: abnormal colliculi morphology; abnormal quadrigeminal body morphology
Parent terms: is a abnormal tectum morphology
Child terms with annotated genes: abnormal inferior colliculus morphology (21); decreased colliculi size (1); abnormal superior colliculus morphology (21)

Genes whose perturbation gives this phenotype (4):
- Unc5c (unc-5 netrin receptor C): Unc5c<rcmTg(Tert)5Hwl>/Unc5c<rcmTg(Tert)5Hwl> PMID:14562603
- Ireb2 (iron responsive element binding protein 2): Ireb2<tm1Roua>/Ireb2<tm1Roua> PMID:11175792
- En1 (engrailed 1): En1<tm1(Otx2)Wrst>/En1<+> PMID:10490025
- Pax2 (paired box 2): Pax2<1Neu>/Pax2<1Neu> PMID:8943028

Further genes annotated to more specific terms (32):
Ap3b1, Cd247, Chrnb2, Dyrk1a, En2, Fgf17, Fgf8, Fgfr1, Fkrp, Foxb1, Gbx2, Gli3, Kat6b, Kcnq2, Lmx1b, Lrp6, Magee2, Mid1, Ngfr, Otx1, Otx2, Pax5, Pdzd8, Pomgnt1, Pou4f2,
Strbp, Suz12, Tal2, Tenm2, Tfap2d, Vac14, Wnt1
